Organism: Danio rerio
Source: Gene Ontology annotations
Aspect: biological process
Evidence codes: IGI genetic interaction; IMP mutant phenotype; ISS sequence or structural similarity

Genes annotated directly (4):
- heatr1 (HEAT repeat containing 1): involved in, ISS
- kctd13 (potassium channel tetramerization domain containing 13): acts upstream of or within, IMP PMID:22596160
- vrk1 (VRK serine/threonine kinase 1): acts upstream of or within, IGI with ankle2 PMID:35940133; IMP PMID:35940133
- melk (maternal embryonic leucine zipper kinase): involved in, ISS

Shown not to apply (1):
- kctd13 : involved in, IMP PMID:29088697

Further genes annotated to more specific terms (16):
cetn4 fgf16 fgfr2 gas2l3 her2 kcng4b nf1b pard3ab prkci sema3d shha tcf7 tcf7l1a tcf7l1b tcf7l2 zic4

GO term: neural precursor cell proliferation
The multiplication or reproduction of neural precursor cells, resulting in the expansion of a cell population. A neural precursor cell is either a nervous system stem cell or a nervous system progenitor cell.
Identifier: GO:0061351
Parent terms: is a cell population proliferation
Child terms with annotated genes: neuroblast proliferation (4); cell proliferation in dorsal spinal cord (4); cell proliferation in hindbrain (3); cell proliferation in forebrain (2); cell proliferation in midbrain (2); oligodendrocyte progenitor proliferation (2)
